Set: IST-SL2
Species: Homo sapiens
Database: Harmonizome dataset Sanger Dependency Map Cancer Cell Line Proteomics
Description: cell line derived from Small Cell Lung Carcinoma Metastasis (Cell Model Passports, SIDM00230)
Link: https://cellmodelpassports.sanger.ac.uk/passports/SIDM00230
Set type: cell line
Association: gene-cell line associations by differential expression of genes across cell lines
Measurement: protein expression by mass spectrometry

Higher abundance (99):
ACADSB, ACSL1, ACTL6A, ALDH9A1, ALMS1, ARPIN, ASH2L, BDH2, BRI3BP, BROX, C8orf82, CDC73, CEP295NL, CERS6, CHMP2A, CHTF18, CLPP, COASY, COL1A2, CPSF1, CRYBG3, CRYL1, CYP4X1, DBR1, DDX17,
DDX39A, DHX15, DHX9, DUSP23, DYNC1H1, DYNLL2, EHHADH, EIF4A2, EIF4A3, ELAVL1, EMC6, F5, FASTKD2, FH, FLAD1, HADH, HBS1L, HECTD1, HMG20B, HNRNPA3, HNRNPM, HNRNPU, IL4I1, ISOC1, ISOC2,
ITIH2, KBTBD11, KDM1B, KIT, KRT1, LOC100653005, LONRF2, MAPK13, NBN, NCALD, NCLN, NFIB, NUDCD1, NUDT19, PBXIP1, PMVK, POGZ, POLR2H, PPM1H, PPOX, PPP1R21, PRKACA, PRP4K, R3HCC1, RAB39A,
RBBP5, RBM6, RHEB, RNY3P9, SDR39U1, SLC9D1, SMARCA5, SORD, SPATA16, SRP14, SRSF7, STAU2, STK38, TFAP2D, TFIP11, TOR3A, TSTD1, TUBB2B, UBR5, UPF1, USP19, VTN, YTHDC1, ZNF687

Lower abundance (97):
AK5, ANAPC16, ANTXR1, ANXA11, B2M, BIRC5, BTNL8, C1QBP, CAB39L, CCDC81, CCDC86, CCNB2, CDCP1, CDS2, CLINT1, COA6, CSNK1D, CTSZ, DLGAP4, DPYD, DSE, ECHS1, EFHD2, EIF1AX, EPS15,
FNDC3A, FNIP2, GDA, GHRH, GLUD1, GNAI2, HCCS, HOXD3, HTT, ITGB4, LFNG, LIMS1, LOC105371242, LRIF1, MEAF6, METTL2B, MOB4, MPHOSPH8, MPP7, MRPL32, MRPS18C, NDUFS4, NFU1, NMD3, NOLC1,
NOP16, NPM1, NUCLEOLIN, NUDT14, OR7E7P, OTUD4, PDHB, PDLIM7, PER1, PER3, PHAX, PI4K2A, PLEKHG3, PPP1R9B, PTCD3, RAB8B, RBM5, RPL12, RPL19, RPL23, RPL36, RPLP2, RRP1B, SAP30, SCAF1,
SFXN2, SLC1A5, SLC39A10, SLC7A3, SNRPA, SNRPC, SPAG5, SPECC1, SUCLG1, SURF6, TAF10, TAF6, TAP1, TLN2, TOM1L2, TPD52L2, TSLIG2, VAPA, VMA21, VPS13A, YTHDF3, ZC3H7A
